# ceramide 1-phosphate binding

Organism: Aspergillus nidulans FGSC A4
Source: Gene Ontology annotations
Aspect: molecular function
Evidence codes: IBA biological aspect of ancestor

Binding to ceramide 1-phosphate.

Genes annotated directly (1):
- ANIA_03147 (GLTP domain-containing protein): enables, IBA

Identifier: GO:1902387
Parent terms: is a phospholipid binding; is a anion binding; is a ceramide binding
